Structure: germ line (part 3 of 5)
Species: Caenorhabditis elegans
Database: WormBase anatomy annotations
Description: cell line which early in development becomes differentiated from the remaining somatic cell line, and alone has the potential to undergo meiosis and form gametes.
Identifier: WBbt:0005784
Parent terms: is a Cell; is a Tissue; part of reproductive system
Child terms with annotated genes: germ cell (2755); germline precursor cell (1931)
Further genes annotated only to more specific terms: 1044

Genes expressed here: enriched, WBPaper00028451; WBPaper00044760; WBPaper00051039 (61):
acs-4, rif-1.1, rfc-4, K04C2.2, zen-4, R05D11.9, pgm-3, F44B9.8, attf-2, htp-1, sams-3, div-1, mel-28, ifet-1, maph-1.3, npp-15, K12H4.3, tag-296, czw-1, rpac-19, klp-10, phf-10, ubc-12, gfat-1, emr-1,
oma-1, rpoa-2, acin-1, swsn-9, teg-4, lin-61, R02F2.7, C36A4.4, F53F8.5, krr-1, F55F8.2, npp-14, row-1, rpb-3, maph-1.2, cdc-5L, B0280.9, B0511.6, B0464.6, clu-1, hcp-3, sna-3, bra-2, swsn-7, chd-1,
npp-5, gln-5, imb-1, wdr-12, hcf-1, pfkb-1.2, zyg-9, C43E11.9, F53H1.4, edc-3, F55A3.7

Genes expressed here: enriched, WBPaper00028451; WBPaper00044760 (65):
- msp-10 (Major sperm protein 10/36/56/76)
- C55C3.4 (Tyrosine-protein kinase)
- R11E3.1 (Tyrosine-protein kinase)
- F36H12.10 (Protein-tyrosine phosphatase)
- F54C8.1 (putative 3-hydroxyacyl-CoA dehydrogenase F54C8.1)
- F10G8.1 (Protein-tyrosine phosphatase)
- F42A9.7 (Major sperm protein)
- F36D3.4 (Major sperm protein)
- C02B10.6 (Protein-tyrosine phosphatase)
- K08C9.2 (DUF1176 domain-containing protein)
- F36H12.9 (Protein kinase domain-containing protein)
- C31H1.1 (DUF148 domain-containing protein)
- M05D6.3 (Tyrosine-protein phosphatase domain-containing protein)
- C43E11.5 (Tyrosine-protein phosphatase domain-containing protein)
- acdh-8 (medium-chain acyl-CoA dehydrogenase)
- F31E8.5 (DUF4091 domain-containing protein)
- C06A1.3 (Putative serine/threonine-protein phosphatase C06A1.3)
- M70.3 (uncharacterized protein)
- C35E7.10 (Tyrosine-protein kinase)
- C36F7.5 (DUF236 domain-containing protein)
- F58D2.2 (VWFD domain-containing protein)
- C55B7.3 (Protein-tyrosine phosphatase)
- F38H4.4 (Tyrosine-protein phosphatase domain-containing protein)
- R102.7 (pseudo)
- C54G4.3 (Methyl-accepting chemotaxis protein)
- F32H2.7 (Coiled-coil domain-containing protein)
- R13H9.6 (Protein kinase domain-containing protein)
- F35C11.2 (Tyrosine-protein phosphatase domain-containing protein)
- F26F4.2 (PDZ domain-containing protein)
- K01H12.4 (Breast cancer type 2 susceptibility protein homolog)
- catp-4 (Sodium/potassium-transporting ATPase subunit alpha)
- C50F2.5 (Tyrosine-protein phosphatase domain-containing protein)
- F48G7.12 (CHK domain-containing protein;CHK kinase-like domain-containing protein)
- marg-1 (pharyngeal MARGginal cell marker)
- F58G1.3 (Serine/threonine-protein phosphatase)
- H05L14.1 (Protein kinase domain-containing protein)
- F42A8.1 (uncharacterized protein)
- comp-1 (Protein kinase domain-containing protein)
- M162.7 (uncharacterized protein)
- moa-1 (WSN domain-containing protein)
- F47B3.1 (Protein-tyrosine phosphatase)
- col-20 (Nematode cuticle collagen N-terminal domain-containing protein)
- ttbk-2.2 (non-specific serine/threonine protein kinase)
- acdh-5 (medium-chain acyl-CoA dehydrogenase)
- F38A5.6 (BAR domain-containing protein)
- F47B3.5 (DUF236 domain-containing protein)
- F36H1.3 (Tyrosine-protein phosphatase)
- BE10.1 (RING-type domain-containing protein)
- C38C10.3 (uncharacterized protein)
- clec-222 (C-type LECtin)
- C03C11.1 (Collagen triple helix repeat protein)
- M70.1 (uncharacterized protein)
- H32C10.1 (Cat eye syndrome critical region protein 5;Host attachment protein)
- C46C2.5 (DUF19 domain-containing protein)
- F42G4.6 (YDG domain-containing protein)
- F53B6.4 (Major sperm protein)
- F21H7.5 (Major sperm protein)
- F53B6.7 (O-fucosyltransferase family protein)
- F17E9.3 (TransThyretin-Related family domain)
- ttbk-2.1 (non-specific serine/threonine protein kinase)
- F02E9.3 (Suppressor protein SRP40-like)
- pei-1 (BTB domain-containing protein)
- B0273.1 (BURP domain-containing protein;PapD_N domain-containing protein)
- F27C1.3 (Dauer Up-Regulated)
- irld-3 (Receptor L-domain domain-containing protein)

Genes expressed here: enriched, WBPaper00028451; WBPaper00051039; WBPaper00061651 (25):
cyn-1 cyn-7 garr-1 gldi-11 H06I04.3 nog-1 pfd-3 phb-2 puf-12 rpl-12 rpl-13 rpl-18A rpl-24 rpl-28 rpl-29 rpl-34 rpl-37A rps-10 rps-27A rps-28 rsl-24D1 snr-3 snr-6 tct-1 Y48A6B.3

Genes expressed here: enriched, WBPaper00028451; WBPaper00048644 (6):
- dim-1 (Disorganized muscle protein 1)
- pqn-52 (DUF1080 domain-containing protein)
- ucr-2.2 (Peptidase M16 N-terminal domain-containing protein)
- unc-87 (Protein unc-87)
- zig-11 (Ig-like domain-containing protein)
- nuo-1 (NADH dehydrogenase)

Genes expressed here: enriched, WBPaper00028451; WBPaper00051039; WBPaper00061340 (4):
msh-6, nduf-2.2, spe-5, Y49E10.4

Genes expressed here: enriched, WBPaper00028451; WBPaper00044760; WBPaper00065841 (19):
F49C12.15, ttbk-8.2, F32B6.4, spe-11, R10E9.2, B0205.10, spsp-1, B0252.5, F36H12.3, E03H12.5, msp-56, C08F8.6, spch-2, F58D5.7, smz-1, spch-1, B0261.6, R07E5.15, C24A11.1

Genes expressed here: enriched, WBPaper00044760 (894):
abt-1, acbp-4, acd-2, acd-4, acl-13, acs-10, acs-15, acs-18, acs-19, acs-23, AH6.3, AH9.4, amx-3, axl-1, B0041.1, B0207.1, B0207.7, B0207.9, B0218.5, B0218.7, B0261.5, B0280.11, B0334.10, B0361.11, B0379.2,
B0393.4, B0393.8, B0393.9, B0416.7, B0432.1, B0457.4, B0496.2, B0496.6, B0507.7, B0511.11, B0513.6, B0524.2, B0524.3, B0524.4, B0524.5, B0524.6, B0563.10, basl-1, bath-20, bath-24, bath-45, bcl-7, BE10.4, best-10, best-11,
best-12, best-6, bgnt-1.3, bgnt-1.4, bgnt-1.6, btb-1, btb-3, C01C4.3, C01G10.1, C01G12.13, C01G12.3, C01G12.9, C01G5.4, C01G6.2, C02F5.10, C03B8.3, C03C10.2, C04E6.5, C04F12.6, C04F5.2, C04G2.5, C04H5.7, C06A5.2, C06A6.7, C06C6.7,
C06C6.9, C06E1.11, C07A9.13, C07E3.4, C07G1.6, C07G3.10, C07H6.9, C08A9.10, C08A9.3, C08B6.10, C08E8.1, C08F11.10, C08F11.12, C08F11.7, C08G5.3, C09B9.2, C09B9.7, C09F9.1, C09G5.7, C09H10.5, C09H10.9, C09H5.7, C10A4.4, C10C6.3, C10C6.7,
C10G11.6, C10G8.4, C10H11.7, C13B7.6, C14A4.13, C14A4.8, C14A6.3, C14A6.6, C14A6.7, C14C11.1, C15A11.2, C15F1.5, C15H11.13, C15H7.3, C16C10.13, C16C8.17, C16C8.18, C16D2.1, C16E9.1, C17B7.10, C17C3.11, C17D12.5, C17E4.1, C17E4.2, C17G10.3,
C17H1.2, C17H11.4, C17H12.5, C18E3.1, C18E9.8, C18G1.9, C18H2.3, C18H2.4, C18H2.5, C18H7.12, C18H7.4, C23G10.1, C23H5.11, C24A8.5, C24H11.1, C24H11.2, C24H12.2, C25A6.1, C25A8.5, C25G4.7, C25G4.8, C26B2.2, C26C6.4, C26C6.6, C26E6.1,
C27B7.6, C27B7.9, C27D6.11, C27F2.6, C27H5.6, C28A5.6, C28C12.1, C28C12.11, C28D4.10, C28D4.4, C28D4.7, C28D4.8, C28F5.1, C30A5.4, C30F2.2, C30G7.4, C31G12.4, C31H1.5, C32B5.6, C32D5.4, C32E12.1, C32E8.1, C33A12.19, C33C12.4, C33C12.7,
C33F10.8, C33H5.16, C34B2.3, C34B2.4, C34B4.5, C34D4.2, C34F11.1, C34F11.2, C34F11.5, C34G6.3, C35A5.4, C35B1.4, C35D10.8, C38C3.8, C38D9.5, C40A11.4, C42C1.3, C42C1.9, C43D7.8, C43G2.3, C44B12.6, C44B9.2, C45B11.5, C45B11.8, C46C2.3,
C46E10.1, C46G7.5, C46H11.6, C47A4.3, C47E12.10, C47E12.11, C47E12.12, C47F8.6, C48B6.4, C48D1.5, C49C8.1, C50F4.10, C50H2.13, C50H2.7, C53A3.1, C53C11.1, C53D6.5, C53D6.8, C54D10.4, C54F6.15, C54F6.5, C54G4.2, C55A1.11, C55B7.10, C55C3.3,
C56C10.6, C56G2.5, cbs-2, cdk-2, ceh-12, ceh-16, che-1, chil-14, ckb-3, clec-116, clec-119, clec-142, clec-147, clec-151, clec-152, clec-154, clec-175, clec-22, clec-51, clp-8, cnnm-4, cnnm-5, col-101, col-103, col-119,
col-124, col-129, col-135, col-8, col-80, col-98, cpb-2, cror-1, cya-2, cyp-33E3, cysl-4, D1022.3, D1054.10, D1081.11, D1081.4, D1086.11, D1086.17, D1086.19, D1086.2, D1086.7, D2024.1, D2045.5, D2062.1, degl-2, dhhc-12,
dhhc-13, dmsr-12, dot-1.2, duo-2, dylt-2, E02H9.7, E03H12.7, E04A4.3, elo-7, end-3, ent-3, epic-1, epic-2, ets-8, F01D4.3, F01D5.7, F01G10.5, F02C12.3, F02C9.1, F07E5.9, F07F6.1, F08A8.8, F08C6.5, F08F1.4, F08F1.9,
F08F3.8, F08F8.6, F09C12.8, F09C6.13, F10A3.11, F10D11.3, F10D11.4, F10D11.5, F10E9.2, F10G2.7, F10G7.12, F10G7.6, F10G8.2, F11A5.16, F11D11.4, F11G11.13, F11G11.4, F12D9.2, F12F6.8, F13A7.1, F13A7.7, F13E9.5, F13E9.9, F13H8.12, F13H8.8,
F14D7.1, F14F3.5, F14F7.4, F14F8.8, F14H8.8, F15B10.3, F15D3.4, F15D3.9, F15G9.6, F15H9.1, F16C3.4, F17E9.4, F18A1.1, F18A11.5, F18E9.3, F18G5.1, F19B6.3, F20B6.5, F20B6.6, F20D6.1, F20D6.6, F21A3.4, F21C3.6, F21D9.1, F21F3.2,
F21F8.5, F21H7.12, F21H7.2, F22B3.8, F22B5.5, F22D3.4, F22E5.21, F22H10.1, F23B12.1, F23B2.7, F23C8.1, F23D12.10, F25F2.1, F25H5.2, F25H5.7, F26A1.3, F26A1.4, F26B1.1, F26B1.5, F26C11.1, F26D2.10, F26E4.5, F28A10.4, F28A10.5, F28E10.4,
F28E10.5, F28H1.5, F28H6.8, F29B9.5, F29C6.1, F29D10.1, F29G9.1, F30A10.12, F30A10.13, F30A10.14, F31F6.3, F32D1.8, F33D11.1, F33D11.2, F33D11.6, F33D11.7, F34D10.3, F35C11.3, F35C5.1, F35E2.3, F35E2.5, F35F11.2, F35H8.1, F35H8.4, F36A2.10,
F36A2.11, F36A2.14, F36A4.5, F36D1.6, F36D3.5, F36D3.8, F36D4.1, F36G9.13, F36H12.14, F36H12.17, F36H12.5, F37A4.4, F37A4.6, F37A8.1, F37A8.2, F37C12.14, F37C4.8, F37D6.3, F38A5.8, F38E11.6, F38H4.5, F39B3.3, F39F10.4, F40C5.2, F40E12.2,
F40E3.5, F40F12.3, F40G12.10, F41D3.11, F41E7.6, F41F3.1, F41G3.10, F41G3.5, F42A6.5, F42C5.3, F42C5.5, F42G8.8, F42H11.1, F43B10.1, F43C11.3, F43D2.3, F43E2.6, F43G9.8, F44B9.9, F44D12.6, F44D12.8, F44F1.6, F44F4.9, F44G3.7, F44G4.5,
F45D3.1, F46A8.6, F46A9.1, F46B3.15, F46B6.10, F46C5.4, F46F5.11, F47B3.2, F47B3.7, F47C12.7, F47D12.7, F47G6.3, F48F5.2, F49D11.7, F49E11.7, F49F1.12, F49H12.7, F52C6.14, F52F12.8, F53B2.5, F53C3.1, F53E10.5, F53F4.1, F53G12.4, F53G12.8,
F53G2.2, F54D1.1, F54D10.4, F54F12.1, F54F7.9, F54H12.7, F54H12.8, F54H5.2, F55A3.6, F55B11.2, F55B11.3, F55B11.5, F55B11.7, F55B12.10, F55C12.6, F55C5.2, F55F10.3, F55F8.7, F56A11.6, F56A4.12, F56B3.6, F56C11.3, F56C4.4, F56D5.2, F56F4.3,
F56G4.7, F56H1.3, F57A8.6, F57B1.1, F57B9.8, F57C2.4, F57C9.6, F57F4.1, F57H12.5, F58A6.5, F58D12.3, F58D5.2, F58D5.6, F58D5.8, F58F12.2, F58F12.3, F58G1.9, F58H7.5, F59A1.15, F59A3.7, F59A3.8, F59A6.12, F59A6.2, F59A6.4, F59A7.7,
F59C6.3, F59E12.3, fbxa-100, fbxa-125, fbxa-139, fbxa-155, fbxa-169, fbxa-178, fbxa-181, fbxa-184, fbxa-194, fbxb-11, fbxb-26, fbxb-36, fbxb-45, fbxb-47, fbxb-53, fbxb-6, fbxc-10, fbxc-11, fbxc-28, fbxc-31, fbxc-47, fbxc-48, fbxc-9,
fer-1, fip-3, fipr-10, fipr-11, fipr-13, fipr-15, fipr-29, fipr-4, fipr-7, fkh-4, flp-23, fpn-1.3, gcy-33, glb-24, glb-4, gldi-10, glna-3, gly-14, gly-18, gly-21, gmeb-3, gpx-8, grd-10, gtnt-27, gtnt-29,
H01G02.4, H05C05.1, H06I04.5, H06O01.4, H08M01.1, H12D21.2, H12D21.5, H12I13.6, H20J04.1, H29C22.1, H34I24.1, H37A05.2, H39E20.1, hdl-2, hecw-1, hlh-16, hosl-1, hpo-25, icmt-1, icpp-55, iglr-1, ilys-2, ins-34, ins-37, ipla-4,
irld-1, irld-5, irld-6, irld-7, irld-8, jmjd-1.1, jmjd-3.2, K01D12.15, K02A11.2, K02D10.2, K02D10.3, K02F6.3, K03B8.4, K03H1.11, K03H1.12, K03H1.13, K03H1.9, K04F1.9, K04G2.4, K04G2.9, K05F1.1, K06B4.15, K06H6.2, K06H7.8, K07A1.5,
K07A1.6, K07A12.5, K07F5.17, K07F5.6, K07F5.8, K07H8.5, K07H8.7, K08A2.2, K08C9.1, K08E4.7, K08F11.1, K08F9.3, K08H2.5, K09B11.5, K09C6.2, K09C6.7, K09E3.2, K09E4.1, K09F6.3, K09G1.2, K09H11.11, K10C2.7, K10C2.8, K10D11.4, K10D6.3,
K10H10.12, K11C4.1, K11D12.13, K11D2.4, K11H3.2, K12D12.4, K12D9.1, K12H4.6, K12H6.8, kin-14, kin-24, kin-31, lgc-48, lido-15, lido-17, lst-5, lys-10, lys-5, M01A12.4, M02B1.4, M03D4.4, M03F8.5, M04B2.7, M04D8.5, M04G7.2,
M05B5.1, M05B5.3, M05D6.1, M117.4, M151.2, M151.4, M28.4, M28.9, M7.7, M88.3, madf-3, marc-2, marc-3, math-31, math-32, mboa-4, mdss-1, mec-19, moc-6, mpst-4, mpz-3, mpz-4, mpz-5, msd-1, msd-3,
msp-19, msp-53, msp-55, msp-57, msp-77, msrp-3, msrp-5, msrp-6, ncx-6, nep-10, nep-13, nep-3, nep-5, nep-6, nep-8, nep-9, nhr-147, nhr-155, nhr-171, nhr-22, nhr-4, nhr-60, nkb-2, nlp-28, nlp-4,
nmtn-1, nspb-4, nspd-6, ntc-1, nte-2, oac-19, oac-23, oac-26, oac-27, oac-35, oac-36, oac-9, osm-6, pck-3, pepm-1, pes-23, pfk-1.2, pgp-10, pitr-5, pph-2, psf-2, ptc-2, ptp-5.1, ptr-12, R01H2.1,
R01H2.2, R01H2.4, R02F2.5, R02F2.6, R04B5.11, R05D3.5, R05D7.2, R05G6.10, R05G6.5, R06B10.2, R06B9.5, R06C7.6, R07C3.13, R07C3.3, R07E5.6, R07H5.9, R08A2.1, R08A2.2, R08C7.11, R08C7.5, R08C7.8, R09E10.1, R09E10.9, R102.10, R102.3,
R102.8, R10D12.10, R10E4.3, R10F2.6, R11E3.2, R12B2.3, R13A5.11, R148.7, R155.3, R155.4, R52.6, rbf-1, rgs-8.1, rmd-4, rpl-42, rpn-6.2, scl-23, scrm-5, scrm-6, scrm-8, sdz-26, sdz-3, set-13, sfxn-1.1, sfxn-1.2,
sfxn-1.4, skr-13, skr-15, skr-5, slmp-1, snf-2, snpc-1.3, sosi-1, spc-2, spe-10, spe-15, spe-26, spe-49, spe-54, spe-55, spe-8, spe-9, spig-15, spig-20, sra-4, srbc-19, srbc-82, srd-35, srd-46, srd-60,
srd-65, sre-22, sre-45, srg-44, srh-130, srh-159, srh-184, srh-218, srh-22, srh-8, srh-95, sri-10, srj-4, srlf-10, srlf-13, srp-2, srsx-18, srsx-32, srt-59, srt-65, srt-70, srv-8, srx-131, srx-14, srx-38,
srxa-5, srz-82, ssp-19, ssp-32, ssp-33, sss-2, sst-20, str-258, str-48, str-79, str-92, sul-3, tag-191, tag-314, tag-344, trx-1, try-16, try-6, tsp-19, ttbk-3, ttbk-5, ttbk-6, ttr-12, ttr-42, ttr-43,
ttr-58, twk-37, twk-6, txt-1, txt-2, ubc-24, uggt-2, ugt-25, ugt-63, ule-2, unc-55, ven-1, wdr-23, wht-3, wht-4, wht-5, yars-2, zip-5, ztf-11

Genes expressed here: enriched, WBPaper00044760; WBPaper00051039 (1007):
F26A3.7, metl-17, mom-2, C13G5.2, M117.6, lsy-22, F33H2.2, F26D2.15, aka-1, C54G4.9, asfl-1, rsp-7, pptr-2, psf-1, rsr-1, F01G4.4, F36A2.9, hyls-1, F33A8.4, vep-1, mrt-1, R03D7.2, vha-7, drsh-1, gkow-1,
gbas-1, C14C11.2, H14A12.3, F58B3.6, F12F6.1, pcf-11, F08B6.1, taf-11.3, rpc-1, D1014.2, ints-6, rbx-2, pigo-1, adal-1, lin-41, C49C3.7, F08F8.10, R05D3.3, mob-1, thoc-2, cdc-73, C25A1.1, agt-2, rnr-2, mrpl-13,
C49C3.6, dhfr-1, sir-2.4, gop-2, F54D11.3, hrpk-2, F43G6.7, prp-3, spt-16, F29B9.1, btf-1, C14B1.2, meg-3, C10B5.1, C50F4.4, pigm-1, sap-140, evl-20, F13A7.14, F56D2.2, R04D3.3, viln-1, C47F8.1, mtcu-1, F44E2.8,
C36B1.14, R11D1.1, dnc-4, F44E2.10, F54D10.7, ooc-3, F46B6.4, trmt-10C.1, nemp-1, D2023.6, snpn-1, tdp-1, C06H2.7, sap-49, lab-2, F46B6.5, fncm-1, C27D9.1, R09A8.1, F02E9.10, slfl-4, uad-2, B0207.6, hpo-9, tag-321,
sart-3, mig-14, F25H8.2, F54F2.7, C47E12.2, tdpo-1, ubr-5, rde-11, spr-1, F10D11.2, F52C6.3, F48A11.4, C39E9.12, athp-1, bath-19, gex-3, EEED8.13, srdf-2.1, K08E4.2, lin-25, slfl-3, C18F10.7, tag-124, F02H6.3, R107.5,
F10E9.11, bath-29, D1007.8, R09A8.2, kbp-3, F54E7.9, lin-54, enee-1, tmem-39, C26E6.12, air-2, C42C1.8, duo-1, B0001.5, rsd-2, C06E1.9, capg-2, zipt-2.4, sand-1, C35D10.7, hxk-1, mus-101, C26F1.3, F14D2.11, C53H9.2,
mtk-1, K07A1.17, dpf-7, syp-3, F58G1.2, F14H3.6, cbpl-1, nth-1, rfc-2, B0205.1, B0336.13, rpb-5, rnf-113, F13A2.4, zhit-2, cit-1.1, F39B2.5, brf-1, hop-1, vab-1, C49F5.6, K11D12.12, pold-2, mfsd-13.1, DY3.8,
allo-1, ska-3, C16C8.5, M02B7.2, F35G12.5, gst-44, spt-4, apx-1, akap-17A, K10C3.5, C32H11.7, F43G6.10, drh-3, him-10, F54D11.4, rnp-5, C24F3.2, mdt-11, C27D8.4, H11L12.1, cup-5, tag-342, tbck-1, F22D6.9, swsn-4,
obr-4, bud-13, F49E8.7, sqv-3, cyn-12, srgp-1, sluh-7, fbxc-43, memb-2, rgs-10, M106.8, K07A1.3, vkmt-1, wago-2, bcs-1, atm-1, lmd-1, citk-2, pal-1, CD4.8, fan-1, suf-1, knl-1, klc-1, C09E7.8,
inx-7, R166.3, tofu-4, rsa-1, tag-65, oops-1, F30A10.3, F54D10.5, F54H12.5, plk-3, mrpl-10, npp-27, lin-35, gip-2, mom-4, F59E12.1, D2024.5, arle-14, B0564.2, tebp-1, B0001.8, snpc-3.1, cyp-31A2, F13B12.1, attf-3,
R06F6.12, sike-1, dnsn-1, F12E12.1, cpg-8, egl-27, C56A3.5, mxl-2, F37A4.1, madf-11, K11H3.4, exos-8, clk-2, F35G12.7, ceh-38, knl-2, F12A10.8, ccep-135, sur-2, perm-4, K04C2.3, snpc-1.1, kbp-2, H06H21.11, F25H2.12,
bath-27, nasp-1, C09E7.6, C50F4.12, K12H6.2, ets-6, enu-3.1, F55A12.5, skr-17, C23G10.7, ikke-1, swd-2.1, clpf-1, F27C1.2, D1046.2, B0513.4, F56C11.5, F48C1.5, F33G12.7, C34C12.2, eme-1, nhr-23, F10B5.2, sam-4, cyb-2.2,
C49A9.10, F10E9.3, mtss-1, abi-1, C31G12.1, elpc-4, R02F2.4, F27D4.8, K08H2.3, C28A5.1, D2030.3, gpr-1, F53G12.9, cdc-7, B0019.2, F26A3.1, zhp-2, exo-3, wip-1, trul-1, ergo-1, C05C10.2, zipt-1, M18.3, fbxa-129,
hmg-5, lin-13, rae-1, ntl-9, evl-18, B0001.4, ran-3, C16C10.1, pafo-1, M151.3, cku-80, bir-2, prpf-4, F29A7.6, pabp-2, ate-1, C06A5.3, jmjd-1.2, dph-1, wsp-1, F23F1.10, C01G10.7, rtcb-1, gfl-1, gldr-2,
H27M09.5, tasp-1, noca-1, dod-18, eaf-1, swah-1, M05D6.2, F42A9.8, ari-1.2, capg-1, cic-1, mask-1, nuaf-1, dna-2, K07E8.7, C45G9.2, mcu-1, C29E4.13, F44F4.3, F22E5.9, wbp-11, maco-1, btb-4, F15B9.10, C50E3.12,
memi-3, tmem-131, M142.8, vps-22, nop-1, C05C8.5, E02H4.6, F53F4.12, cyn-10, dock-11, B0205.9, spe-41, mals-1, pnpt-1, rabn-5, dog-1, nrd-1, K04F10.3, F10E7.2, C46F11.4, zhp-1, rict-1, cyp-13B2, cec-2, isw-1,
sut-6, F30F8.10, npp-9, spat-1, dhs-1, wbp-4, xrep-4, C04F5.9, smrd-1, usp-48, K03H1.7, hbs-1, C17G10.1, plrg-1, sig-7, let-391, F25H2.4, wve-1, lem-3, F21D5.5, lat-1, K07H8.2, C25A11.10, F58A4.6, C09E9.1,
tost-1, cdc-14, tsen-54, cdc-6, M02B7.7, C49F5.3, rnp-2, vps-33.2, suco-1, vet-2, pak-2, aspm-1, C50E3.11, C50E3.13, npp-21, C01F1.6, algn-14, C30G12.6, F54A3.2, cpf-2, klp-7, R151.8, mspn-1, yju-2, C44C10.5,
kbrl-1, B0024.11, C34E10.10, F54D5.5, tag-322, H25P19.1, lelo-3, rpap-3, pik-1, moa-2, cdc-48.3, C30H6.9, D1044.6, B0432.8, trx-2, C35B1.2, lin-53, syf-1, F33G12.3, ztf-3, pph-6, F08F8.9, xpa-1, C56A3.4, B0511.12,
B0035.18, npp-6, mage-1, nssp-7, tnsl-1, M117.3, F10G2.4, F58A4.2, R05H10.3, B0281.4, C41D11.3, swd-2.2, B0238.9, pbrm-1, D1007.10, JC8.4, gclm-1, F35G12.12, rbm-26, F13G3.6, ceh-49, pole-1, dom-3, egc-2, F19F10.11,
prel-1, trmt-10A, dhhc-6, smg-8, wdr-37, C41D11.9, F44E2.7, mus-81, F53F8.3, lig-1, nssp-25, zfp-2, mbd-2, K04C1.5, M18.6, adr-1, eral-1, fbxc-42, aho-3, spas-1, lido-14, rad-54.L2, ekl-1, F02E9.7, F42H10.2,
C42C1.12, F14D2.8, gei-6, rars-2, lin-49, E02H1.1, H40L08.3, stam-1, C34D4.10, txdc-15, C04B4.2, F41G3.6, F32E10.9, fbxc-44, C17E4.10, taf-11.2, C32D5.10, wrm-1, F55H2.7, athp-2, C03H5.3, gon-14, F33E11.2, dpy-26, F52C6.4,
C13F10.5, egc-3, F01F1.11, F45G2.7, fbxa-192, mcrs-1, utp-11, F31F6.2, sas-4, ztf-28, lex-1, F40F8.11, zipt-11, R07E5.11, zhp-3, dsh-2, C13F10.6, ape-1, apc-1, R119.1, orc-2, B0238.15, cpsf-2, pole-2, C02B10.4,
xpf-1, emb-27, toe-2, ceh-83, let-611, rba-1, cmt-1, F13B12.6, M01F1.9, ccz-1, mat-3, fkb-6, K06B9.2, C02F5.13, cks-1, btb-6, epg-4, pigt-1, otub-3, F56B3.4, C17E7.9, aipl-1, dscc-1, pri-1, patr-1,
his-63, gras-1, R11H6.5, secs-1, wdr-48, ubxn-1, hpl-2, ave-1, fbxa-170, rrf-3, cpar-1, hpr-17, nol-10, M116.5, ttc-4, chin-1, otub-4, gldi-5, vacl-14, spr-2, F45F2.10, F32D1.7, exos-3, C47E8.4, tbce-1,
tbcd-1, M01E5.4, wapl-1, rfl-1, R05D3.12, znf-622, F33E11.3, R05D3.8, spg-20, F59E12.9, F47D12.9, C27B7.2, lrr-1, lpd-2, dnj-5, pqe-1, ncbp-1, nfyc-1, tass-1, rod-1, sur-6, F35H10.6, let-99, mdt-26, C24D10.5,
K04G7.1, ercc-1, usp-46, algn-6, F14H3.5, hrdl-1, mif-3, F26E4.4, R04F11.3, his-56, szy-20, his-66, gpaa-1, akir-1, ntl-2.2, fbxl-2, cec-5, his-58, clsp-1, prp-38, R10E4.11, slc-25A18.2, tbg-1, penr-1, ppfr-2,
inpp-4B, C30F12.2, nse-4, rpb-6, B0491.6, lag-1, F59A3.2, sgo-1, R74.8, aly-3, grld-1, F20H11.1, cids-2, mafr-1, phac-1, pygo-1, B0336.7, F26F4.5, sas-5, osgn-1, leo-1, dro-1, taf-4, gtf-2E2, mob-4,
hinf-1, F26F4.9, C56C10.9, F15A4.10, rab-6.1, K09E3.7, ctnb-1, F21D5.6, cup-15, K05C4.4, C13F10.7, picc-1, lid-1, saps-1, C33F10.4, M106.2, F54E12.2, ddx-15, lmbr-1, K12D12.5, cpsf-4, K05C4.7, F32E10.5, B0416.4, ubc-25,
prcc-1, cka-1, D2096.12, gip-1, dsb-1, K03B4.2, his-48, nbs-1, F26H11.4, C07H6.2, rbg-3, dpff-1, parg-1, C13B9.2, metl-13, uev-3, mys-4, R09F10.8, K07H8.9, mrp-4, C06A5.12, D2096.11, H04D03.2, pmlr-1, B0281.5,
F15A4.2, C47D12.2, R08D7.5, atx-3, C16A3.2, luc-7L3, C38D4.7, ccnk-1, asd-1, his-45, F29G9.7, selt-1.2, snpc-1.4, ints-1, egg-6, rfc-3, cec-4, M01F1.8, kin-4, hda-2, mog-1, R144.6, H05C05.2, mtx-1, csn-5,
R07H5.11, F59A7.8, vps-37, ddi-1, K07B1.7, polh-1, mlst-8, bath-41, hrg-14, panl-2, bag-1, R06C7.2, imp-1, F27D4.7, C32D5.11, hst-1, K02F6.7, tag-52, sumv-1, F36A2.2, F32H2.10, F22D6.8, F26F2.7, cnk-1, rgs-11,
R05H5.4, F56A8.4, fbxa-145, paxt-1, mig-22, fbxb-67, bath-15, ess-2, inpp-5K, slrp-1, szy-5, F02H6.2, emb-1, rpa-2, npp-22, F19B10.5, parp-2, icln-1, tipn-1, blos-9, spot-1, let-504, R10H10.7, tag-72, nprl-3,
imb-2, meg-4, ari-1.3, C50F2.2, C50E3.5, C14C11.7, ksr-2, pct-1, ran-5, fcp-1, pcs-1, K01G12.3, dnj-11, pde-12, M03C11.6, F35H10.5, C01G5.5, pir-2, swsn-2.2, C50B6.3, F26A1.1, C49C8.3, hda-3, rnp-3, ubxn-6,
K06B9.4, pup-3, ogr-2, C29G2.2, D1037.1, scc-3, F55A3.2, ada-2, F55G1.7, ulp-5, C04G6.6, ints-11, eng-1, grp-1, anat-1, C48B6.9, thoc-3, miga-1, syf-2, C37A5.7, metl-5, F02H6.4, bmk-1, thoc-7, snu-66,
ufd-3, cids-1, pdzd-8, F57C9.4, D2030.8, lgg-3, pqn-51, C39B5.6, F54A3.6, ctr-9, mdf-1, erl-1, F31B9.3, btb-7, H31G24.3, bath-42, eri-7, lin-24, F02E8.4, B0025.4, pch-2, hda-6, rpap-2, popl-4, polk-1,
phip-1, cpna-3, F43G9.4, D1007.4, F57A10.4, C55A6.1, F42A9.6, mdt-18, ints-7, his-47, prp-4, F31E3.6, caap-1, fbxa-193, spd-3, pqn-20, F39F10.3, pold-1, rtfo-1, fbxc-36, dbr-1, C56A3.8, com-1, znf-207, cfim-1,
nud-1, rbbp-5, cyl-1, C18H2.2, spdl-1, F11A10.5, xpg-1, par-3, F19B10.2, R11A8.1, F25B5.5, dcap-2, ttll-5, F56D5.5, C09G9.1, B0432.10, tsen-34, etc-1, hmp-2, wdr-5.1, madf-2, F18A12.7, trt-1, dph-3, csa-1,
glh-3, H14E04.2, damt-1, mdt-29, R10E11.6, sel-10, slx-1, bud-31, ufd-1, cfim-2, F10E9.5, F09G2.8, tag-51, his-46, fbxa-108, acly-2, kca-1, aptf-3, fnta-1, his-65, C27F2.10, fbxa-120, rsd-6, fsn-1, skr-18,
age-1, F26F4.6, cfap-20, kbp-5, chl-1, nmat-2, C35D10.6, heri-1, C44B9.3, B0464.9, dgk-4, apc-2, R05G9.3, F49C12.9, F23D12.2, mppe-1, K08F9.4, F56A8.5, acl-11, R02D3.8, C02F5.2, fut-3, rpb-4, D2005.1, F33H2.3,
sel-5, vps-72, gpr-2, C27H6.9, ciao-2B, eco-1, C34H4.5

Genes expressed here: enriched, WBPaper00044760; WBPaper00051039; WBPaper00065841 (41):
- atz-1 (Protein atz-1)
- B0391.10 (pseudo)
- bub-1 (Mitotic checkpoint serine/threonine-protein kinase bub-1)
- C01G6.3 (Lipoprotein)
- C03B8.2 (pseudo)
- C17E4.11 (Methyltransferase domain-containing protein)
- C27C7.1 (SRP40_C domain-containing protein)
- C35E7.5 (Ig-like domain-containing protein)
- C44B7.5 (uncharacterized protein)
- C48B6.2 (U3 small nucleolar ribonucleoprotein imp3)
- ctf-4 (WDHD1/CFT4 second beta-propeller domain-containing protein)
- D1081.6 (Carn_acyltransf domain-containing protein)
- D2096.7 (DDE-1 domain-containing protein;ELYS domain-containing protein;FA_FANCE domain-containing protein;uncharacterized protein)
- ddx-23 (putative ATP-dependent RNA helicase DDX23)
- EEED8.15 (PHR domain-containing protein)
- enu-3.2 (ENhancer of Uncoordination)
- enu-3.6 (ENhancer of Uncoordination)
- etfm-1 (Electron transfer flavoprotein beta subunit lysine methyltransferase homolog)
- F07F6.7 (Apolipoprotein L, 1)
- F08B4.3 (pseudo)
- F26F4.8 (C2H2-type domain-containing protein)
- F28F8.9 (uncharacterized protein)
- F40H6.6 (pseudo)
- F54F7.6 (Conserved plasma membrane protein)
- F59H6.3 (pseudo)
- fbxa-140 (F-box domain-containing protein)
- fbxa-153 (F-box domain-containing protein)
- fbxc-40 (F-box C protein)
- gsox-1 (C2H2-type domain-containing protein)
- hlh-2 (Helix-loop-helix protein hlh-2)
- inx-2 (Innexin-2)
- K09D9.12 (pseudo)
- kbp-1 (KNL (kinetochore null) Binding Protein)
